Naive cells, Blood
Homo sapiens, singleCellBase

Papers: Single-Cell RNA-Sequencing Identifies Activation of TP53 and STAT1 Pathways in Human T Lymphocyte Subpopulations in Response to Ex Vivo Radiation Exposure
Tissue: Blood

Markers, PMID 31083348 (2):
CCR7, SELL
